# sulfurtransferase activity (GO:0016783)

Organism: Homo sapiens
Source: miEAA, GO Annotations indirect mature

microRNAs (55):
- hsa-miR-7851-3p
- hsa-miR-3689a-3p
- hsa-miR-514a-5p
- hsa-miR-5196-5p
- hsa-miR-4284
- hsa-miR-6506-5p
- hsa-miR-3662
- hsa-miR-455-3p
- hsa-miR-597-3p
- hsa-miR-7703
- hsa-miR-550b-2-5p
- hsa-miR-1273h-5p
- hsa-miR-490-3p
- hsa-miR-218-2-3p
- hsa-miR-326
- hsa-miR-182-3p
- hsa-miR-6779-5p
- hsa-miR-8069
- hsa-miR-4793-3p
- hsa-miR-149-3p
- hsa-miR-4487
- hsa-miR-6086
- hsa-miR-4455
- hsa-miR-3689c
- hsa-miR-619-5p
- hsa-miR-204-3p
- hsa-miR-6780a-5p
- hsa-miR-6883-5p
- hsa-miR-377-5p
- hsa-miR-4646-5p
- hsa-miR-4728-5p
- hsa-miR-558
- hsa-miR-4747-5p
- hsa-miR-6516-5p
- hsa-miR-330-5p
- hsa-miR-6799-5p
- hsa-miR-6499-3p
- hsa-miR-383-3p
- hsa-miR-24-3p
- hsa-miR-6804-5p
- hsa-miR-5186
- hsa-miR-4314
- hsa-miR-30b-3p
- hsa-miR-3689b-3p
- hsa-miR-3160-3p
- hsa-miR-4668-5p
- hsa-miR-3192-5p
- hsa-miR-25-5p
- hsa-miR-6785-5p
- hsa-miR-4537
- hsa-miR-7-5p
- hsa-miR-7106-5p
- hsa-miR-152-5p
- hsa-miR-658
- hsa-miR-6743-3p
